S-(hydroxymethyl)glutathione dehydrogenase (NAD+) activity
Saccharomyces cerevisiae S288C, Gene Ontology annotations

Catalysis of the reaction: S-(hydroxymethyl)glutathione + NAD+ = S-formylglutathione + NADH + H+.

Identifier: GO:0106322
Parent terms: is a S-(hydroxymethyl)glutathione dehydrogenase [NAD(P)+] activity
Aspect: molecular function
Evidence codes: IEA electronic annotation; ISS sequence or structural similarity

Genes annotated directly (1):
- SFA1 (bifunctional alcohol dehydrogenase/S-(hydroxymethyl)glutathione dehydrogenase): enables, ISS; IEA
